Kluver Bucy syndrome
Homo sapiens, Enrichr library Rare Diseases AutoRIF ARCHS4 Predictions

Set type: genes associated with a disease
Resource: https://amp.pharm.mssm.edu/geneshot/

Genes (200):
TLE5, TPCN1, C6orf89, PTPA, PHRF1, SUN2, PNPLA6, LDB1, NEURL4, STAT6, EHBP1L1, RNH1, CIC, ATXN2L, INF2, MED25, AP1B1, MADD, SEC61A1, REXO1, TNK2, DCAF15, LRP10, DGKZ, ARAP1,
TGFB1, WDTC1, ANXA11, PIEZO1, ELF4, FURIN, ST6GALNAC6, NDST1, AP5B1, PRRC2A, SART1, MINK1, ISY1-RAB43, TSPO2, RUSF1, SLC4A2, MAFG, PCNX3, TBC1D9B, TAOK2, WDR81, IQSEC1, ARHGEF2, KLF16, SBF1,
STK11, GBF1, AP2M1, ARHGEF11, LAMP1, HIRA, SEC16A, CCAR2, MPRIP, TOLLIP, TMBIM1, BAG6, GNB2, FLII, STRN4, FBRS, CAPN1, PPP1R12C, LASP1, PRKACA, ANAPC2, MOGS, AMDHD2, CAPNS1, PLXNB2,
GSK3A, SCAF1, ZER1, SRCAP, ZNF865, CLASRP, PPP3R1, PPP6R1, PITPNM1, EXOC7, DPP7, SH3BP5L, GAK, ADD1, GNAI2, RAB5C, ZC3H7B, TMEM127, BSG, MEF2D, SH3GLB2, NUCB1, ACIN1, PACS1, GNB1,
ZNF316, TRAPPC10, RAB35, INTS1, DNAJC5, ABR, ZMIZ2, MED15, RXRA, SUPT5H, SLC38A10, ACAP3, P4HB, PRKCSH, CENPB, GRK2, SDF4, SRRM2, CALM3, CMTR1, UPF1, NDOR1, BLTP2, TBC1D2B, RP11-958N24.1,
TYK2, RAB3IL1, ANKRD52, DMTN, MAN2C1, RPS6KA4, MAPK8IP3, SMG5, PIGQ, KLF13, HBM, MYO9B, PSAP, AGPAT3, EML3, HNRNPUL1, GAA, TIMP2, PKD1P1, MYH9, TFE3, PI4KA, ATXN7L3, U2AF2, GRINA,
XAB2, INPPL1, RALGDS, TMEM63B, SIN3B, CLPTM1, MGAT1, HGS, PPP1R9B, NCOR2, PLEKHM2, PACSIN2, GANAB, LENG8, KDM5C, WBP2, ZSWIM8, SEPTIN9, TMEM259, MAPKAPK2, SIRPA, NPLOC4, SUPT6H, ARF3, SYMPK,
TLN1, CHD3, DENND4B, DNM2, GRN, USF2, CLCN7, CHPF2, USP19, ATN1, PTPN23, CAMTA2, BTBD2, TGOLN2, PIP5K1C, KCNAB2, CDC42BPB, SBNO2, CHMP4B, ZDHHC5, ARL8A, MAN1B1, MAN2B1, AKT1, OGFR
